Organism: Sus scrofa
Source: Gene Ontology annotations
Aspect: molecular function
Evidence codes: IEA electronic annotation

Genes annotated directly (1):
- MINPP1 (multiple inositol-polyphosphate phosphatase 1): enables, IEA

GO term: inositol pentakisphosphate phosphatase activity
Catalysis of the reaction: myo-inositol pentakisphosphate + H2O = myo-inositol tetrakisphosphate + phosphate.
Identifier: GO:0052827
Parent terms: is a inositol phosphate phosphatase activity
Child terms with annotated genes: inositol-1,3,4,5,6-pentakisphosphate 3-phosphatase activity (1)
